GSK3B (glycogen synthase kinase 3 beta)
Homo sapiens, KEA3, PhosD.All library

Content: substrates predicted by PhosD

Predicted substrates (1936):
LDHA, PRKAR1B, JUNB, STK26, ABR, ZHX2, LPP, DHX9, PRKCH, FOSL2, DAPK1, ARAP1, JAG1, TNIK, OTUB1, RHOA, XPO7, NR5A1, KLF1, RTKN, FBXL17, BCR, MST1R, HLA-C, CAMK1D,
SYK, MALT1, HNRNPAB, FUBP3, ITSN2, CDON, RPTOR, PPP1R12A, SRPK3, DAB1, RXRB, PTPRO, SPI1, HPGD, MEX3B, MAP3K1, HNF1A, SH2D4A, ARHGAP9, FBXL12, TIAM1, FBLN2, MAP3K10, TRIB3, UBXN7,
ARHGAP24, MLX, NXPE3, RPAP3, STAG2, HNRNPCL1, ZNF346, CEBPZ, AP2A2, MSL3, SAV1, CABLES1, AKAP13, STAT6, HNRNPDL, SNAI1, PTK2, SOS2, SOCS1, PBX1, SDK1, TGFBR1, RASGRP1, PAK1, CPEB1,
RPS24, SORD, RAP1GDS1, POLR3F, IRF2, RDX, DCLK1, FBXW7, RBM28, HSP90AA1, GAS7, MLH1, DHRSX, PATZ1, RALY, SATB1, HCLS1, PIM1, PIAS2, HNRNPA2B1, JUN, SORBS1, MAP2K3, DCAF1, RAB34,
PTPRS, RGL2, ARF6, RELA, PARP1, SMURF2, LATS1, EZR, F12, NCAPG2, G3BP1, NR2F2, PP2D1, AKAP7, MYOG, NAA16, POT1, BCL6, HIC1, IFIT1, CBX1, RRP12, MYO7A, AFAP1L2, RAB35,
SNAPC4, SPIB, XPOT, CCNT1, CSK, APC2, SOCS6, DNM1, MCM6, TRAP1, EXOSC1, RB1, CFLAR, KPNB1, CREB3L1, POU4F2, FMNL2, GFI1, KDM6B, BZW2, FOSB, AKAP8, UBA1, DYRK1A, EIF1AX,
MCM2, EPHA4, COPS3, ZBTB12, RALYL, TARDBP, ZBTB1, BET1L, RAC1, PHLPP2, EEF2K, RAB3D, USP8, CLIP4, CDK7, KDM1A, CDK8, IPO11, PHOX2A, RELB, PRP4K, CACNB1, NR0B1, PPARG, PSMD2,
N4BP2, LIN28A, MAP3K5, CARD11, BAHD1, ROCK1, RGS10, STAC, LIMD1, CABYR, MTA3, GLI1, PPOX, IKZF1, RNF14, ERBB3, PRMT3, REST, CDK5R1, RBPMS, RALA, PIR, FMNL3, BTF3, FGD1,
HRAS, RAP1GAP, SCYL2, GAPDHS, TRIM32, ZFPM2, LMX1B, BRSK1, ANKRD2, MDC1, RPS6KB1, CHEK2, COPB1, PDS5B, RAP1A, WWOX, ELF2, PAM, ZNF263, CELF2, TNFRSF21, ANKRD45, RIOX1, HAVCR2, CDK16,
PER2, PLAGL2, STX5, IGF2BP3, GABPA, CD3G, EIF3M, ZFPM1, IKBKE, RPS6KA3, PHLPP1, MKNK1, STK36, CD4, FLT1, ZNF746, ETS1, FBXW9, MOK, PRKX, PASD1, RASGRP4, FKBP4, HCFC1, RPS6KA1,
CSNK1A1, NCOA2, HIPK2, MECOM, PSMD5, PLA2G4A, OGT, CRADD, NR3C1, TCF3, SYT6, RBPJL, RBM42, CREB5, RPS2, NOL3, SERAC1, VAC14, HAPLN1, MYLK, CSTF2, OXSR1, USF2, CUL2, RPL8,
HHEX, FLNB, TBCK, NCOR2, USF1, MET, COPS4, SP3, LASP1, FGFR2, ZNF706, RASSF3, EIF2AK2, MCTP2, SHC1, RIMS2, BMAL1, PSME4, DNAJC3, DAPK2, RASGRP3, DYRK1B, EN1, ZNF410, SPTBN1,
GLI3, PRKAA1, ATF3, HDAC6, SOS1, FRK, NR1H2, GTF3C3, CD79A, EIF5B, AIM2, PTPN14, EPS8, SCEL, ARF4, RABGEF1, WRAP73, BAIAP2L1, OSTF1, BMAL2, E2F4, MAFF, WWP2, CDK5, EPB41L2,
CSE1L, EIF2B5, PTBP2, SKP2, UBE2C, HOXB7, VAT1L, NCOA1, QKI, RBM41, PDLIM2, IFRD2, PIK3R3, PRKACB, GPATCH8, ELAVL1, ADAP2, PRKCE, NFATC1, LRPPRC, RAB6A, CASP8, FCHO1, TOP2B, NGFR,
DOK1, ZNF121, PIAS3, RAB26, RAB1A, IFIT2, KLC1, DNMT1, GLI2, MUC1, COPB2, ARL4D, MAP4K1, TRMT2A, KAT8, STK38, RGS5, STAT1, AP1G1, BCAR1, PTPN6, NEBL, SMARCC2, RIOK1, PRDM2,
TYK2, H1-0, IFRD1, TTLL6, NFKBIE, STAT4, NFKB2, GLYR1, TGIF1, CDC25B, YY1, KAT2A, UBE2H, GATA1, DEK, TAF15, BRAP, FBXO31, GTPBP4, DYRK2, ARNT, HDAC1, FOXJ2, HOXA11, RBM39,
ATF1, SNAI2, EIF4G3, DEPTOR, RBM15, RASGRP2, ARID1B, UNC5CL, NABP2, ZBTB33, FOXI1, STRBP, RFX4, KHSRP, UBE2E3, NRBP1, TRIB2, NFKBIA, DROSHA, SPEG, EIF5A2, G3BP2, TNPO3, NKRF, PRKCB,
FXR2, ILRUN, PTEN, ISL1, MPP3, ZNF365, STAT3, CUL1, H1-1, ADGRE5, RIMS4, EIF5A, HTT, MAK, ZBTB3, PTPN13, ZNF35, LCOR, HNRNPK, TRA2B, HOXD4, HP1BP3, SNAP25, SASH3, CD300LF,
UBE2S, AURKB, ASCC2, AKAP10, KDM2B, UBAC1, ARRB1, KLF5, LDHAL6B, SH3GLB1, CCNL1, HNRNPLL, NUP50, GTF2H1, NMI, PRKCI, UBE2M, RBL2, TEC, ILF3, CRELD1, MYO9B, CTNNBL1, FOXO3, SNX17,
POU1F1, ESRRG, RGS18, PRKCZ, E2F6, TAB1, CREB3, USP39, TAL1, PIKFYVE, STK3, HDAC3, CLK3, TCF12, DPYSL4, SSH3, RGS14, ZNF420, CLTCL1, GPRASP1, ZNF668, MTOR, USP24, PBK, ASAP1,
FBXW8, EIF2S1, MAP2K2, DEDD, RNF25, NCOA3, NR2C2, ASB3, MYH9, TLL1, PTPRG, CNKSR1, ATP6V1H, PTBP1, FHOD1, PRKCA, RASSF1, RCOR3, PIK3CD, ANKRD11, RAB8B, PPP2R5B, LMO4, CERK, DGKZ,
ASPH, SAT2, TP73, RNF138, ITPK1, CDC6, CRMP1, PLEKHA4, AKT2, DMAP1, ZNF2, RBFOX2, FRMD5, IRS1, OTUD7A, NEK2, JAG2, DNM2, LARP7, FBXO38, VSIG4, ESR2, RWDD2B, SSBP1, ZBTB25,
TADA2B, MAST1, GTF2B, HDAC4, H1-2, PHGDH, GSK3A, DCUN1D1, ARFGEF2, PLEKHO2, TSC2, PPP1R13L, STK25, LRP1, ARRB2, FOXP1, IRS4, STK16, PDCD11, FMNL1, RDH13, RPS6KB2, BRAF, SIL1, SRSF9,
FBXW2, KIR2DL3, KAT6A, KRAS, ARL4C, FBXL2, CPNE7, LRP5, ZNF24, TES, UBAP2L, BCKDK, HDX, MRTFA, FKBP8, APBA3, FLNA, AGAP1, CHD3, RPA2, KLF7, ANKS4B, MKNK2, ZBTB2, DAAM1,
CHD1, IPO5, PIK3CG, CBX3, PSPC1, ZBTB7B, GLUD2, TJP2, NR1D1, PLD2, MDH1, AJUBA, EHMT2, ACACA, DCDC2, NOTCH4, ZNF451, H1-6, HIVEP2, CHEK1, AMPH, SF1, MPI, IRAK4, RPL23A,
RIPK3, ITK, AXIN2, HSPBP1, VAV1, PPP2R5A, CSRP3, DECR1, ZHX3, MYB, TNK2, KMT2C, RXRA, RFX3, HEATR1, CTBP1, STAT5A, ADI1, DIXDC1, KLF8, HSD17B4, IL18RAP, MAST3, ZNF33B, IGF2BP2,
ZMAT3, ATF2, UBE2G1, LYN, TBK1, MAP3K11, MRRF, HSPG2, PRKCQ, MICALL2, VAV3, ITCH, IFNGR1, RAB3A, ZNF135, ULK1, CTNNB1, TNFRSF10A, GLIS2, TAOK1, EFTUD2, SUGT1, CHUK, TOP2A, CSNK2A1,
ZNF227, CEBPB, FGFR1, EFS, ZNF436, PTPRK, KIT, SP2, PTPRJ, PTBP3, ANKS1B, IBTK, RBM4B, KPNA2, SH3KBP1, AGER, UPF3A, RAB40B, WT1, PTGR3, MYOD1, AKAP1, PDS5A, TBC1D4, MAPKAPK3,
THRB, MAP2K6, NLRP1, DGCR8, MYOT, FBXO21, STIP1, RIT2, FBXO6, SH3RF2, LARP1B, FCGR3A, TP53, TERF2IP, AKT3, NUCLEOLIN, UBQLN1, CHD4, PIK3CA, MAST2, NF1, RBMY1F, CBX5, RPS6KA2, GRB2,
BMX, VRK2, IPO7, TRIP12, TRPV1, PIK3R1, KLF9, KCNJ10, CBX6, PYCR1, CUL4A, ARHGEF2, RAB28, PRKG1, ELF4, LY86, GALK1, RNPC3, CRKL, U2SURP, ZNF787, HUWE1, NOS1AP, E2F1, MAP4K4,
CDK18, LIMS2, COPG2, NOVA1, TONSL, HNF4A, MEGF10, NLRC4, ARL5A, PIK3CB, SREBF2, NONO, ZNF684, ACAD11, NR4A1, MITF, FERMT2, PPARGC1A, LINGO2, DHX34, ARHGDIB, CD3D, CASP9, SALL1, CUL7,
APPBP2, CHKA, MSX1, MAPK11, DCTN6, CDK6, MEOX1, ASCC1, UBE2A, SUCLG1, ATF4, NR4A2, HLCS, CHD5, GTF2F1, SYT17, ZSCAN5A, WWP1, DDIT3, WNK1, ATG7, CAND1, CDX1, ABI1, NR2F1,
DPYSL2, CDK9, PPP2R1A, ZHX1, TIA1, HSP90AB1, FHL5, TRPV5, CRTAP, CREM, ACLY, GAB2, ITSN1, TP53BP1, KANK1, NTRK2, RASA3, SH2D1B, STYK1, CHD8, HNRNPR, ACACB, PSMC3IP, FBXW11, HECW2,
NMT2, NEDD4L, SUPT6H, SARNP, RFC1, BACH1, NFKBIB, SRSF1, ELOA, LONP1, LRP6, SGK3, POLL, PPARD, BRSK2, TP53BP2, CASP2, MAP2K5, ZNF148, EPHB1, CAMKV, ZNF496, MTA1, PPP5C, COPS2,
STUB1, SRSF10, MAX, SUFU, SKAP1, CDC14B, SYNCRIP, FBXL14, CEBPG, NOTCH2, DIAPH3, HMGB1, TSG101, ELF1, CUL9, MTHFD1L, FOXO1, RAB11FIP5, RAN, DAB2IP, DUSP3, MPP1, RPA4, PHKG2, ASB12,
ZNF22, POGZ, ARID2, UBE2I, TTC27, GNPTAB, PAX6, STK4, BATF, OSBPL11, MTA2, RIN3, USP13, SORBS3, JUP, CDC34, PRAM1, WASL, SMARCAD1, OTUB2, EXOSC4, REL, CAD, ENAH, GPANK1,
MXD1, CIRBP, SNX21, XRCC1, SMARCC1, SH3PXD2A, KIF1B, MCPH1, HDAC7, OTX2, ARMC1, PTPRB, GAB1, KPNA1, IGF2BP1, LRP1B, MAFG, BIN1, VHL, CTTNBP2, SNRNP70, ASB6, PPM1B, ZNF197, PTPRZ1,
BCL11B, RAB10, PALS2, MORF4L1, DCX, MAPK6, RGS22, FOSL1, RBM23, TCF4, IKBKB, STK11, EPS8L2, CCNC, PDLIM7, SYT1, SREBF1, UBE2L3, PA2G4, ZNF740, PCBP2, IRF3, BIRC3, SGK2, ADH5,
TERF1, VDR, NAA25, NCOR1, NFASC, RASSF5, AXIN1, RAB11B, USP5, RBL1, PABPC3, HNRNPA1L2, TIGD1, MTPN, RAB2B, IL33R, CAMK2A, PYCR2, MAP2K4, TEK, TSSK2, RGL1, ZAP70, HDAC9, SREK1,
PPP2R5E, ARHGEF1, MAP3K4, LARP6, RFX5, ZNF343, NR0B2, RBM8A, ULK4, NUAK1, HTATSF1, DDRGK1, RHOC, NCK2, EPM2A, APP, GPRASP3, MAPK4, SRSF8, ROR1, RAB7B, CDK1, TAF2, ETV3, ETNK2,
SPATS2, PIK3R2, WTIP, PPP1R13B, CDKL2, DUSP8, BUB1B, TP53RK, NBR1, GTF2F2, RPA3, PABPC4, ZBTB17, MAPK8IP2, TNPO1, DMTF1, ZSCAN18, ARF1, PTPN4, VCAM1, PKP2, STAU2, SSB, RBMX, MCM3AP,
SCYL1, RAB4A, RAD23A, NF2, IRS2, IL3RA, MYC, THOC1, HEATR3, CDYL, ZNF92, RPS16, JUND, XRCC6, PRKRA, DAPK3, PLCD1, BOC, TNKS2, PDLIM5, RAB11A, ROPN1L, ARFGEF1, CRB1, ANKRA2,
KLC4, POMGNT2, CDK4, UBE2E1, MEIS2, PTGS2, ZNF483, NBN, RICTOR, RUNX3, CDC7, IRAK1, FBXO4, DHRS7B, YBX1, HOMER2, HLA-A, TJP1, RARB, RIF1, PCBP1, IRF1, SNX27, SUZ12, PHLDB2,
MAPK14, PPID, NR1D2, CABLES2, SIX3, ZMAT4, ACAD10, HIPK3, CENPC, AK5, RGS3, MARK2, ZNF581, HNRNPU, NTM, MTHFSD, CSNK2A2, HADH, SFPQ, APLP2, SNTB2, FHL1, ZNF366, SNRK, DLG1,
APBB2, MNT, LMCD1, EPB41L3, HDAC2, XPO5, NELL2, SBK1, STK17B, RPH3A, RBM10, UBE2K, ARHGEF5, CTDP1, DAXX, STAT2, TFAP4, RNPS1, CCAR1, DAB2, ZNF385A, ADNP, CAMK2D, METAP2, CLTC,
CILK1, CARD9, FOXS1, SKAP2, TRIP6, PLCD4, DUSP9, CDC42, DUSP21, TTK, PLAGL1, NUMB, PHYHIP, PXN, CDK11B, BARD1, SRPK2, ARID4B, HADHA, PAK4, PBRM1, RUSC1, FOXG1, GTF2E2, FGR,
MYOCD, RAB14, PRICKLE2, EBF4, PRKD1, UBE2D2, RBM14, ANKRD6, CDK14, FADD, SF3B1, DVL1, CAB39, ZNF827, RAC3, RAB7A, PDX1, HNRNPH1, RIOX2, CCDC33, CERT1, ABI3BP, ZNF839, KLF12, CEBPD,
ELP1, CCNG1, UBE2N, BCORL1, ICAM1, ANKRD39, GRAP2, SAR1A, PABPC1, HNRNPF, HOXA9, FERMT3, ATR, CBR1, IFNGR2, DCXR, ECT2, NFE2, BTK, EPB41L1, ZSCAN16, CISH, CNTN1, ZEB2, SH3GL1,
NIM1K, NFE2L2, TTC1, FBN3, APC, SIK1, PYCARD, KAT2B, HOXA10, TFPI, ADD1, PRKACA, PSMD10, RASL12, PECAM1, CPS1, CEBPE, CUL4B, MRPS5, NPAS4, EIF5, STX11, KDM2A, ERBB4, ESR1,
ARMC6, SF3B4, MRPS9, IGSF10, ZBTB9, SH3BP4, TARBP2, BIRC2, MMS19, FER, RPS23, RPS6KA4, PSMD3, NAE1, SNRNP35, PSMD11, SH2D3C, PLCE1, RPS6KA5, ZNF773, UBE2B, PPM1D, RFX2, OPA1, SH3GL2,
MX1, MAP3K7, PDGFRA, STAT5B, OGA, STAU1, ZNF322, ZFC3H1, PREX1, CUL5, RALGPS1, MAPK3, LIG3, CBX8, PRKAR2B, ODAD4, POU2F2, CBLL1, EXOSC5, RGS12, APPL1, ARMCX3, GALE, BRF1, HNRNPL,
CUL3, RET, RASSF8, MAPK8, AASS, LRRK1, CSNK1G1, IFIT3, CTNND1, MAP3K3, HOXC8, ZNF446, RBPJ, ASB14, DBNL, EPHB4, ADAM22, DNAAF5, RAB11FIP2, CCNH, IKZF4, PLAU, PER3, WAS, MND1,
BAIAP2, ZNF354A, SMURF1, MAPK10, NLK, TGM2, DICER1, PPM1G, ZYX, SHANK2, ASB18, RGS13, NUMBL, RHEB, DPYSL5, LDHB, EIF3E, ARHGEF40, PPP2R1B, KDR, EZH2, ANK2, MEOX2, SUV39H2, ZNF398,
STK40, RUNX1, CELF1, EPB41L4A, NR1H3, MYLK2, TEX2, USP28, VPS13D, NR2F6, DEF6, GSK3B, IGSF6, EIF3G, PHLDA1, KLF4, GCM1, MSI1, DLG4, CDKL3, RBM4, NR1I2, SAE1, TRMT1L, HIC2,
ADAM19, NAT14, NID1, TP63, TTC3, STN1, POU2F1, ARRDC1, APTX, RAD18, SQSTM1, FOS, ZNF281, NEK9, CCNA1, FHL2, ARMC8, HNRNPA3, SRSF5, MAP3K14, OSBPL5, ATF6, ARHGAP32, MCM5, NFKB1,
DLG5, SPAG6, SIGIRR, GRB10, RAB9A, FN1, HSP90B1, MSX2, ACBD6, CREBZF, EGF, FMR1, KHDRBS1, CTCF, MATR3, NACA, FNDC3A, HSD17B10, UBE2D1, FAS, KIF1A, TSSK6, AR, CASZ1, UFC1,
SF3B2, FSD1L, CD58, CIP2A, RAB5C, TFDP1, PARP10, EIF2AK3, RASSF2, SPTBN4, KAT7, PTPRF, TFE3, FYN, RPS11, PRMT2, PPP2R5D, MICALL1, MELK, RAPGEF2, AEBP2, MORC4, HMBOX1, ZNF512B, RAF1,
KIDINS220, SNRPA, ANAPC7, ARL8B, PKNOX1, RBPMS2, BACH2, MASP1, TNRC6B, CASP8AP2, CNTN3, HSF1, PPM1A, XBP1, ONECUT1, IPO9, NOTCH1, HIPK1, DUSP12, CDC5L, ASMTL, ABLIM1, DCUN1D2, ELK3, ADAD2,
HIF1A, MIF4GD, CDK17, CLK2, NAT10, P3H4, ZNF384, APBB3, PLEKHF2, CD2AP, PTK6, KPNA3, TBX5, CNTN4, NR2E3, TRAFD1, CAMKK1, VPS41, ZDHHC17, SAFB, RAB1B, PGR, EPHA2, RASA1, PRKDC,
CTTN, KLC2, PTPN11, IKZF3, FBXL15, PLEKHJ1, TNFAIP3, NCBP3, PPP2R5C, TTBK2, POGK, NPAS2, EEF2, FBLN1, AAK1, E2F8, DUSP23, LRRK2, BTAF1, LDLRAP1, HNRNPM, APBA2, SMYD2, OBSL1, COPG1,
RFXANK, ARHGEF15, RIN1, RIT1, MAPKAPK5, VRK1, HAT1, MYCBP2, CDKN2B, SGK1, ZBTB7C, ADAP1, CBL, ASB15, ADD2, CLASP2, BTRC, IKZF2, CRIP2, HOXA5, RAVER1, PDGFRB, APBA1, LIMS1, CREB1,
ARHGEF11, RAB27A, TBP, CSNK1E, ATM, MAG, RAB43, IRF9, BDH1, NOTCH3, VPS37A, TAF7L, NLRP2, KPNA4, ARID4A, ARID1A, ILK, MAP3K8, CTNND2, DZIP1L, P3H1, SLA, KLF2, RNGTT, CCNE1,
PPARA, GPS1, DHRS4, HDAC5, NKIRAS1, ZCCHC17, CDC27, NEDD9, ATE1, APLP1, ZFAND5, MAPK7, UBE2V1, MAPK9, ARMC7, EP400, HNRNPA0, BMP1, CCNA2, PAXIP1, FBXL7, CDO1, PTPRU, ICAM3, THRA,
MAFK, LIMCH1, TOMM34, CDC25A, JDP2, HLF, FBN2, PAX3, NKX2-1, SLIT2, AP3D1, RAP1B, HINFP, ZKSCAN1, EHMT1, MAPK15, ZNF622, IPO13, FASN, KALRN, ZNF45, PSMD1, ZBTB16, RBMS2, CLOCK,
RAB39A, ZEB1, CDK3, NR5A2, TWIST2, PAIP1, PRPF6, FHL3, RPS6KA6, NR2C1, U2AF2, RUNX2, AP2A1, RALGDS, FBXO9, DVL2, HDAC8, CSTF3, BCL10, PRKAR2A, SNAP23, DVL3, TRIP10, PIAS4, BSG,
BCL3, CBX4, PHLDA3, POU5F1, NAA80, UNC45A, ZNF574, CCNB3, ARL3, MARK4, ATF7IP, ROBO2, TXNIP, FBXO42, MICAL1, RYK, PIM2, UBE2E2, CENPB, RIOK2, PDE6D, MAPK1, EFEMP2, RANBP2, MIER1,
DGKI, FBXO25, PPRC1, PDLIM1, RIPK1, NMT1, MAPK13, IPO4, YES1, TFEB, CUX1, MYBBP1A, MNDA, HOMER3, CBLB, HNRNPA1, CHL1, ARHGAP26, LATS2, THBS1, PRKCD, SUV39H1, ZRSR2, ANKRD50, GATA2,
DNAJC7, SP1, SF3A2, ABL2, ARHGEF17, MAFB, PTK7, EGFL7, ANKZF1, LCP2, CHD9, NAA10, HCK, TNFRSF1A, GPSM2, ARNT2, FIS1, HNRNPUL1, RPGRIP1, VAT1, SMARCA1, H1-5, ESRRA, ASAP2, GRB14,
CCNB1, APBB1, MAZ, PTK2B, CREB3L4, SYN1, GCN1, RBM7, RPS3, PRKD2, ATAT1, LRP2, LYL1, AHR, KLF6, IGSF21, CTBP2, FKBP5, HECW1, SF3B6, AIMP1, ANKRD28, AHRR, KHDRBS3, HOXA7,
STK39, NOC3L, DUSP26, KHDRBS2, CAMKK2, DECR2, IRF8, PLA2G4D, AURKA, SPTAN1, UBE2D3, MIDEAS, P4HA1, JAK2, MYBL2, MAT2B, IRAK2, EXOSC7, IGSF8, EXOSC8, ANKRD40, BCOR, AFAP1, FOXO4, NR4A3,
CSRP1, RASGRF1, HNRNPH2, NUAK2, NCAPD3, NR1H4, ARL1, CHD7, DPF2, TFEC, YBX3, PRKAR1A, SHPRH, NFATC4, MAPK8IP1, EPB41L5, CEBPA, SPINT2, ARHGDIA, KLF13, SRGAP3, TRRAP, KAT5, IFIH1, HOXB1,
PAK6, EWSR1, EPHA3, JAK1, USP9X, GAK, TBCD, ADARB1, SRPK1, BRCA1, CASP1, SNCAIP, ACVR1B, LIPT1, TTI1, SRSF3, TSSK4, ABL1, NAPG, SRSF6, CELF4, XPO1, FUS, FBXO11, ETV6,
NLRP3, MEIS1, CRB2, EIF4G1, ASB2, BATF3, VASP, ETS2, CHD6, PLEKHA7, GATA3, DNM1L, PLK1, TGFB1I1, MYO9A, SMARCA5, NEK11, FKBPL, TGFBR2, HOXC6, LCK, SRC, MARK3, PASK, PAK2,
HNRNPH3, CSNK1D, TWIST1, ARMC9, ZNF23, FARSA, SF3A3, CAMK4, IFI16, NXF2, MAP2K1, ANAPC5, CSDE1, NR3C2, GAPDH, AFDN, NFKBIZ, NOD2, NSFL1C, INSR, NUB1, EGFR, RNF31, BCL11A, UBE2J1,
TOLLIP, SHC3, HNF1B, ZNF219, LIMK1, RAB38, DPF3, RAB2A, RHOQ, RASIP1, MYCN, LIMA1, INPP5D, RANBP1, CRELD2, COL14A1, DDX43, ERG, BCAR3, XPO6, NAPA, EIF3K, RPA1, MYF6, IGF1R,
ZBTB20, PDPK1, PDK3, MCM7, CDKN2D, POLR2G, ELK1, ETV5, CAMK1, MAPKAPK2, NIFK, DNAJC13, CASP4, EGR1, HIF3A, PIAS1, EPAS1, PKN2, LARP4, DIRAS1, CDK2, PROP1, RCOR1, AMHR2, SIK2,
CSNK1G2, IL4R, PRKAA2, RARA, SRSF2, MAP2K7, ERBB2, HNRNPD, OTUD5, CDKN2A, LIN28B, PRKCG, PLEKHG2, NTRK3, STK33, SAFB2, SRSF7, CCND3, PHF20, AKT1, PSMD6, MARK1, ITGB1BP1, MLH3, CCND1,
NFE2L1, PLK3, ARAF, KIFAP3, ZBTB7A, NFATC2, PTPRM, CDKN2C, FN3KRP, HNRNPC, NOC2L
